Organism: Homo sapiens
Source: Enrichr library lncHUB lncRNA Co-Expression
Set type: genes whose expression correlates most with the named gene across public RNA-seq samples
Resource: https://amp.pharm.mssm.edu/lnchub/

Genes (100):
PSMB8 NEK3 EPS8L3 TGIF2-RAB5IF PMM2 CDH17 DPM1 MPST MOGAT3 NR1I2 FASTKD4 PSMA2 RPIA ANO9 ASL CDX1 TST PLEKHG6 IL22RA1 PTPRCAP FUOM TSPAN6 NUP37 RNF43 RUBCNL
EIF2S2 GTF3A CD19 PPA1 CHMP4B COX19 MRGBP PTK6 TCL1A BATF RPA3 ETS2 TCL1B RAB5IF IRAK2 RNF113A MISP DNTTIP1 EIF6 HTATIP2 PPP1R14D HLA-DOB CLIC1 ZDHHC6 DTX2
UCHL3 GUCY2C SPIRE2 CARD11 IL15RA SLA2 VIL1 CD79A SPMIP10 R3HDML FCRL2 CDX2 PRELID3B ALG5 TNFRSF13B PSMA5 MLX POMP EPHB2 RNF128 LY6G6D PSMB9 CCL15 TMEM150B SLC35D2
EPSTI1 PSMA7 STAMBPL1 FERMT1 ZNF511-PRAP1 HNF4A ANKS4B TRABD2A LHFPL5 C1GALT1C1 CDK8 ACSL5 NOX1 TMEM45B PPARG NFE2L3 PSMB10 ATP10B CD79B MCTS1 ASCL2 B3GNT3 GPR35 GPX2 PRAP1

Gene list: LINC00525
